Organism: Homo sapiens
Source: Human Reference Atlas ASCT+B tables
Organ: lung

Gene markers (4):
NOTCH4, CLDN5, CLEC14A, ECSCR

Cell type: pulmonary artery endothelial cell, lung
Located in: respiratory system arterial endothelium
